Organism: Homo sapiens
Source: Gene Ontology annotations
Aspect: molecular function
Evidence codes: IDA direct assay; IPI physical interaction

Genes annotated directly (1):
- WRN (WRN RecQ like helicase): enables, IDA (part of telomeric D-loop disassembly; occurs in chromosome, telomeric region) PMID:26420422

Complexes and other annotated entities (2):
- MUS81-EME2 structure-specific endonuclease complex: enables, IPI PMID:17289582
- MUS81-EME1 structure-specific endonuclease complex: enables, IPI PMID:24733841

GO term: 3'-flap-structured DNA binding
Binding to a 3'-flap structure in DNA. A DNA flap structure is one in which a single-stranded 3'-end of DNA or RNA protrudes from a double-stranded DNA molecule.
Identifier: GO:0070337
Parent terms: is a flap-structured DNA binding
